# regulation of cell activation

Organism: Gallus gallus
Source: Gene Ontology annotations
Aspect: biological process
Evidence codes: IEA electronic annotation

Any process that modulates the frequency, rate or extent of cell activation, the change in the morphology or behavior of a cell resulting from exposure to an activating factor such as a cellular or soluble ligand.

Genes annotated directly (1):
- TYK2 (tyrosine kinase 2): involved in, IEA

Further genes annotated to more specific terms (239):
A0A3Q2TUG5 A0A3Q3ASC7 A0A8V0X9R3 A0A8V0XN35 A0A8V0XY91 A0A8V0YJ50 A0A8V0YKA4 A0A8V0YNK0 A0A8V0YSP1 A0A8V0YZH6 A0A8V0ZVA9 ABL1 ADGRG1 AHR1A AKIRIN2 AMBRA1 ANXA1 ARG2 ASCL2 ATM ATP11C B2M BANK1 BCL2 BCL6
BG1 BG3 BG5 BG8 BGV BLB1 BLB2 BMP4 BRD2 BTNL13 BTNL14 BTNL15A C1QTNF1 CAPN3 CARD11 CAV1 CBL CBLB CD200 CD200L CD276 CD28 CD38 CD3E CD47
CD5 CD74 CD81 CD9 CEBPA CEBPB CELA2A CHST4 CLCF1 CLNK CRLF2 CRTAM CSK CST7 CTLA4 DCAF15 DLG5 DMA DMB1 DMB2 DOCK8 DUSP10 DUSP3 EMILIN2 ENPP3
EP300 EPHB2 FADD FAM76B FANCA FBXO38 FER FGF10 FGR FN1 FOXJ1 FOXN1 FYN GAS6 GATA3 GLI3 GLMN GP5 GP9 GPER1 GPNMB HHLA2 HMCES HRG HSPD1
HSPH1 ICOS IGF1 IGF2 IGFBP2 IHH IKZF3 IL10 IL12A IL12B IL15 IL18 IL2RA IL33R IL6ST INPP5D IRF1 JAK2 JAK3 KCNK18 KLHL22 LAG3 LAPTM5 LCK LGALS3
LOC101748987 LOC101751912 LOC107050724 LOC770026 LOXL3 LRFN5 MAPK8IP1 MFHAS1 MHCY2B1 MHCY2B2 MHCY2B7 MIF MMRN1 MOG MSH2 MSH6 MZB1 NCK1 NCKAP1L NFATC2 NFKBIZ NR1D1 NR1H3 NR4A3 OPA1
P01875 P23068 PAG1 PARP3 PAXIP1 PCASP1 PCID2 PCK1 PDPN PEAR1 PIBF1 PIK3R6 PLA2G10 PLA2G4A PLA2G5 PMS2 PPP1R36 PPP2R3C PRDM1 PRELID1 PRKAR1A PRKCA PRKCQ PRKCZ PRKDC
PTPN22 PTPN6 PTPRC PTPRE RAG1 RARA RASAL3 RASGRP1 RC3H1 RC3H2 RHOH RIF1 RIPOR2 RPS6KA1 RUNX3 SAMSN1 SASH3 SCRIB SDC4 SFRP1 SH2B3 SH3KBP1 SHH SHLD2 SHLD3
SHPK SLC15A4 SOX11 SOX12 SRC STAP1 SUPT6H SVEP1 SYK SYT11 TBX21 TEC TFRC THBS1 THY1 TLR4 TMEM131L TNFAIP3 TNFRSF13B TNFRSF1B TNFRSF21 TNFSF11 TNIP2 TOX TP53BP1
TRAF6 TREM2 TTBK1 UFL1 VAV3 VPS33B VSIR VTCN1 YWHAG ZBTB7B ZC3H12A ZFP36L2 ZMIZ1 ZNF335

Identifier: GO:0050865
Parent terms: is a regulation of cellular process; is a regulation of multicellular organismal process
Regulates: regulates cell activation
Child terms with annotated genes: regulation of leukocyte activation (221); regulation of platelet activation (20); regulation of satellite cell activation involved in skeletal muscle regeneration (1); negative regulation of cell activation (72); positive regulation of cell activation (131); regulation of astrocyte activation (1); regulation of hepatic stellate cell activation (1)
